Organism: Homo sapiens
Source: Enrichr library Rummagene signatures
Set type: gene sets mined from supplementary tables of open-access papers
Resource: https://rummagene.com/

Labelled up (712):
A2M, AARS1, ABCA2, ABCG1, ABHD4, ABI2, ABLIM3, ACSL3, ACTA1, ACTA2, ACTC1, ACTG2, ACTN2, ACTN3, ADAMTS1, ADAMTS12, ADAMTS15, ADAMTS7, ADD3, ADGRA2, ADGRG1, ADORA1, AEBP1, AFAP1, AGRN,
AHDC1, AIF1L, AIG1, AJUBA, AKAP6, AKNA, AKR1C1, AKR1C2, AKR1C3, AKR1C4, ALDH1B1, ALDH1L2, ALDH3A1, ALPK3, ANAPC11, ANK1, ANK2, ANK3, ANKRD1, ANKRD10, ANLN, ANXA3, AOX1, APOC1, APOE,
APP, ARF5, ARHGAP4, ARHGAP6, ARHGAP9, ARHGEF2, ARHGEF6, ARNT2, ARPP21, ARVCF, ASAP3, ASB2, ASB5, ASNS, ASPN, ASTN1, ATP1A2, ATP2A1, ATP5F1A, ATP5MC2, ATP5PO, AURKA, BARX1, BCAM, BCAS1,
BCHE, BDNF, BEX3, BGN, BIN1, BIRC5, BMP1, BTBD2, CACNA1S, CALCOCO1, CALD1, CAND2, CAP2, CAPN1, CARNS1, CARS1, CASP1, CASQ2, CASS4, CAV3, CAVIN2, CAVIN4, CCDC80, CCL18, CCL3,
CCL3L1, CCL3L3, CCN2, CCNB1, CCNB2, CCNI, CCNY, CD24, CD82, CDC20, CDCA7L, CDH11, CDH13, CDH15, CDK1, CDK5RAP3, CDKN1C, CEBPD, CELF2, CENPF, CHAC1, CHPF, CHRDL2, CHRNA1, CHRNB1,
CHRND, CHRNG, CHST15, CKAP2, CKB, CLDN5, CMBL, CNN2, CNN3, CNOT12, COBL, COL11A1, COL12A1, COL14A1, COL15A1, COL18A1, COL1A1, COL1A2, COL3A1, COL5A2, COL6A1, COL6A2, COL8A2, COMP, COPZ2,
CORO6, COX4I1, COXFA4L2, CPA4, CPE, CPXM2, CRABP2, CRIP2, CRISPLD2, CRYBG1, CSRP1, CSRP3, CTHRC1, CTNNAL1, CTSD, CXXC5, CYB5R1, CYB5R3, CYFIP2, CYP39A1, CYRIB, DAB2, DAG1, DAPK1, DCLK1,
DCLK2, DEPDC1, DEPP1, DES, DHCR24, DHDDS, DHRS3, DLGAP5, DLL1, DMBT1, DMPK, DNAJB4, DNM1, DOK7, DPYSL2, DYSF, EDIL3, EDNRB, EEF1A1, EEF1A1P5, EEF1A2, EEF1B2, EEF1G, EEF2, EFEMP2,
EGLN3, EGR1, EIF2D, EIF3E, EIF4B, ELN, EMP2, ENO3, EPB41L2, EPS8, ERI3, ESYT1, ESYT2, EVL, EYA2, FADS1, FADS2, FADS3, FAM171A2, FAM178B, FBLN1, FBLN7, FBN2, FGFR4, FGGY,
FHL1, FHL3, FHOD3, FIBIN, FIBP, FILIP1, FITM1, FKBP8, FLOT1, FLOT2, FMNL1, FMOD, FNDC1, FOXM1, FOXO6, FRAS1, FRMPD1, FSTL1, FUOM, FXR1, FYN, GADD45G, GALNT12, GALNT16, GANAB,
GAS6, GGCT, GJA1, GNAS, GP1BB, GPC4, GPER1, GPT2, GXYLT2, H2AZ2, HAPLN3, HDAC11, HEATR5A, HERPUD1, HES6, HEYL, HIF1A, HJURP, HJV, HMCN2, HMG20B, HR, HRC, HSPB3, HSPB6,
HTRA1, HYI, IARS1, IDH1, IDH2, IFFO1, IFITM10, IGF2, IGFBP2, IGFBP4, IGFBP5, IGFBP6, IGFBP7, IGSF8, IL34, INPP4B, INPPL1, IRX3, IRX5, ITGA11, ITGA6, ITGA7, ITGB1BP2, ITGB6, ITGBL1,
ITM2C, ITPK1, IVD, JAG2, JDP2, KCNB1, KCNQ4, KCTD15, KIAA1755, KIF20A, KLHL40, KLHL41, KLHL5, KREMEN2, KRT7, KRT80, KRT81, KRT83, L1CAM, LAMA2, LAMA4, LAMA5, LAMB2, LANCL1, LAPTM4A,
LBH, LCN2, LDB2, LDB3, LGALS1, LGR5, LHX8, LIMA1, LIMCH1, LIMS2, LITAF, LMO7, LMOD3, LPAR1, LRP3, LRRC17, LRRC8B, LRRN1, LSP1, LTBP3, LTBP4, LUM, LURAP1L, MAB21L2, MAF1,
MAGED1, MAGED2, MAMDC2, MAN1C1, MAN2B2, MAP4, MARCKS, MCAM, MEDAG, MEF2A, MEGF10, MEST, MFAP2, MFAP3L, MFAP4, MFGE8, MICAL1, MIMS2, MKI67, MKX, MNDA, MORC4, MRAS, MRC2, MSMO1,
MT-CO1, MT-CO3, MT-CYB, MT-ND1, MT-ND2, MT-ND3, MT-ND4, MT-ND5, MT-ND6, MTSS2, MXRA7, MXRA8, MYBL2, MYBPC3, MYBPH, MYF5, MYH1, MYH10, MYH14, MYH2, MYH3, MYH8, MYL1, MYL11, MYL2,
MYL4, MYL6B, MYL9, MYMK, MYO18B, MYO1D, MYOD1, MYOG, MYOM1, MYOM2, MYOZ2, MYPN, NCAM1, NCAPD2, NCOA1, NDNF, NDST1, NEB, NEO1, NES, NET1, NEXN, NFIX, NGFR, NHERF2,
NID2, NISCH, NKAIN4, NMRK2, NNAT, NNT, NOD1, NOP53, NOTCH3, NPR3, NPY, NR2F2, NRP2, NT5C2, NT5DC2, NTN4, NUAK1, NUCB1, NUCKS1, NUMBL, NUPR1, NXN, NXPH4, OBSL1, OGDHL,
OGN, OGT, OLFM1, OLFM2, OLFML2A, OLFML2B, PABPC1, PABPC3, PACSIN1, PADI2, PALMD, PAM, PARVA, PBXIP1, PCBP4, PCK2, PCOLCE, PCSK9, PCYT1B, PDCD4, PDE5A, PDE7B, PDGFB, PDLIM2, PDLIM3,
PDLIM5, PEBP1, PGGHG, PGM1, PHGDH, PITX2, PKDCC, PKN3, PLA2G7, PLEKHA2, PLEKHA4, PLEKHG5, PLK2, PLXNB1, PNPLA3, PODNL1, POPDC1, POPDC2, POPDC3, PPDPF, PPFIA4, PPL, PPP2R3B, PPP3CA, PRC1,
PRDX2, PRDX6, PROS1, PRSS12, PRSS35, PRUNE2, PSAT1, PSIP1, PTGDS, PTGFR, PTGIS, PTK7, PTOV1, PTPN13, PTPRF, PTPRS, PVALB, PYCR1, PYHIN1, RAB15, RAB34, RACK1, RAD21, RAPSN, RARG,
RASSF4, RBFOX1, RBM20, RBM24, RBM38, RCAN1, RCN3, RCSD1, RDH5, RGMA, RPL10A, RPL12, RPL13, RPL13A, RPL17, RPL18, RPL3, RPL31, RPL4, RPL7, RPL7A, RPLP0, RPLP0P6, RPLP1, RPS11,
RPS12, RPS14, RPS2, RPS20, RPS23, RPS3, RPS4X, RPS6KA2, RTN2, RYR1, S100A2, S100A4, SCN4A, SCN5A, SCRG1, SCX, SDC2, SDC4, SDK2, SEL1L3, SELENOW, SEMA4C, SEMA6B, SERINC2, SERPINA3,
SERPINF1, SERPINH1, SESN3, SFRP2, SFRP4, SGCA, SHD, SHMT2, SIX2, SKP2, SLC16A2, SLC1A4, SLC1A5, SLC25A23, SLC25A27, SLC25A29, SLC25A3, SLC25A34, SLC2A1, SLC44A2, SLC44A3, SLC47A1, SLC47A2, SLC6A9, SLC7A7,
SLC8A3, SLCO3A1, SLIT3, SMAD1, SMARCD3, SMO, SMPX, SMYD1, SNTB1, SNURF, SNX18, SORBS2, SORT1, SPARC, SPATS2L, SREBF1, SREBF2, SRPK3, SSC5D, SSH3, STAC3, STC2, STMN1, SULF1, SULF2,
SUN2, SYNC, SYNM, SYNPO, SYNPO2, SYNPO2L, SYT17, SYTL2, TACC2, TACC3, TAGLN, TAMALIN, TBX1, TCAF1, TCEA1, TEAD4, TENM2, THBS3, THBS4, THEMIS2, THY1, TLE2, TMEM169, TMEM25, TMEM38A,
TMEM45A, TMPO, TNC, TNFRSF11B, TNFRSF21, TNFSF18, TNK2, TNNC1, TNNC2, TNNI1, TNNI2, TNNT1, TNNT3, TNS2, TOP2A, TP53, TPM1, TPM2, TRAM1, TRIB3, TRIM25, TRIM55, TRIM72, TRIM9, TSC2,
TSPAN15, TSPAN18, TSPAN33, TSPAN9, TTC3, TUBA4A, TUBB2B, TXLNB, TXNIP, UNC45B, UQCRH, UQCRHL, USP25, UTRN, VAMP5, VASH1, VASH2, VCAM1, VGLL2, VLDLR, VSIR, VSTM4, VWA1, VWA5A, WARS1,
WFDC1, WWC1, XIRP1, XIRP2, YPEL3, ZBTB18, ZHX2, ZNF106, ZNF395, ZNF423, ZNF668, ZNF703

Gene set: PMC9851512-pone.0280649.s001.xlsx-MA0h Vs AT0h MA UP-GeneSymbol
Study: PMC9851512
